Organism: Homo sapiens
Source: Enrichr library Rummagene transcription factors
Set type: gene sets mined from supplementary tables of open-access papers
Resource: https://rummagene.com/

Genes (803):
GRM8, TAP1, CHST12, EFCAB12, IL10RA, PLEKHO1, MTRFR, KRT7, HCST, SATB1, SNTG2, NDUFA6, LCE1C, POLR2J, H4C8, SPC24, RCBTB2, SLC22A16, VPS28, BCOR, NSUN5P2, SSX7, UBAP2, KCP, BLK,
CAMK2N2, PTPN6, HINT2, ATN1, PLPP3, TRANK1, DENND5A, NDUFB11, ENKD1, CD72, ANXA1, H2AC20, SAFB2, SLC35E2B, LYST, SSX6P, CD3G, UBASH3A, COX6B2, TMEM208, NMRK1, ASB13, FOXB1, BAHCC1, ST8SIA1,
UFSP1, ADCK5, SETBP1, CES1P1, ABLIM1, AP2S1, KRTAP9-4, CD53, ABCA1, PDE4DIP, MIER2, SETSIP, NKX2-5, SLX9, ITGB5, COX20, CT47A9, UTS2R, CMTM3, IFITM1, DOCK11, LMX1B, A1BG, TMEM236, H2AC7,
DCDC2, IFI44, NKD2, CD3D, TMEM209, CT47B1, CCDC167, GRID2IP, H2BC5, MAMSTR, PPP6R2, SH3GL1, MYH11, GPSM3, CRBN, CSNK1G2, DNAJC1, MEST, MYMK, PPEF1, DLK2, GNG10, PGPEP1L, COL16A1, MX2,
GALR3, CAB39L, POM121B, HCN2, GYPC, USE1, ZNF670, DLGAP4, CRYL1, SPATA2L, IFT43, MT3, ACBD7, GPAA1, SFTPA2, NSUN5, PTCRA, LAT, BOLA1, CASKIN1, NPB, TMEM8B, MCRIP1, RHBDL1, RASAL1,
THAP1, FAM110A, TUBA3D, SPRR2E, AMDHD2, CCR9, H2BC11, CT47A3, PLK1, GIMAP1, HTR2A, COX8A, VIPR2, TNFSF4, DNTT, TCF7, PRR29, GABARAPL2, YJEFN3, FGD3, EXTL3, LYNX1, CDAN1, RIC3, CASS4,
TP53INP1, SSX3, BASP1, RNASE6, FYN, CRYAA, SSX1, CT47A11, TNRC18, BIK, ORMDL2, POLR2A, DSPP, OPTN, NOTCH1, DIP2C, TAF6L, SUSD4, MRPL53, TCTN1, CT47C1, ZC3HAV1, PRH1, C3AR1, DKK1,
EN2, ICOS, GFRA1, VWA2, ESYT3, APEX2, ACOT2, PDE6H, ARID3B, CDH22, ATP5MG, VAMP2, ARPC3, CTSL, H4C1, CYSTM1, ITGAL, EPB41L5, MAP1S, CLTB, ZNF275, H2AC18, DRC10, HBEGF, CCNY,
GPSM1, MAT2A, POM121, SRGAP2, SPHK1, NUTM2E, PCSK1N, TOR2A, SH3TC1, UGT1A6, DOCK3, PARP8, KCNMB1, MVP, MZB1, POLR2J3, RANBP9, PCGF5, VASP, NPC2, SPRR2D, GUCY1A1, ADAT1, PLK3, NPDC1,
PTPN3, ATP6V0A4, CR2, GNRHR, SSX5, NUTM2G, TBL1X, CALU, MT1X, IFIT2, FMNL3, FSCN1, TEAD3, IDH3G, LPXN, ATF5, FAT1, MAFB, RASGEF1B, CYFIP1, LIMS1, PTK2B, CALCOCO1, H4C5, NEXN,
ATP5MGL, CTXN1, CPA4, SPRR2G, CT47A10, ADAT3, SEC11C, PCBP3, SMARCD1, ZNF219, SPRR2A, RCOR2, PRKAG3, CNN2, LETM1, TMEM158, CCDC186, GAB4, OSTF1, LRRN2, NDUFA7, SPSB2, COX7C, H4C16, NEIL2,
NUTM2D, MT-CO2, DNAJC30, DRAM1, SLC51A, KMT2E, SDR39U1, METRN, FHL2, SH2D1A, PCNX3, GIMAP7, PRB3, BANF1, LRATD1, PFDN1, GAD2, RAB15, H3C2, GTPBP2, TIMM17B, NLGN4Y, CTSG, ENTPD2, OLFML2B,
ILK, GPR150, PTMS, H2BC18, SH3KBP1, TFDP2, FIZ1, PNKP, ARHGAP29, TULP3, CLSPN, CREB3L1, NDST3, ZNF580, ZNF205, DLG4, TUSC1, IFI27L1, VCL, NAB2, TBXA2R, MLLT6, AAK1, KIF1C, EFR3A,
RIMBP3B, N4BP1, IL2RG, FAM117B, SPIRE2, ARSA, IRF7, LRRC7, RAVER1, CLDN5, NUTM2A, GHSR, CSRP2, SERHL2, CPA2, ANKRD1, CES1, NUTM2F, LRRC4C, CD4, AFAP1L2, H3C13, RPRD2, GOLGB1, ATP8A2,
IGFBP7, UBQLNL, HOMER3, PRB4, ADA, ZFYVE1, PLXNA1, LRRC28, EFCAB3, GSTO1, LSS, PLPP1, BMF, SIX5, H2BC13, SIRPB1, NDUFB1, H2BC26, FAHD2A, MT-ATP8, CCM2L, ARID5A, GSR, DMPK, GPS2,
STRN4, FBXO2, TSC22D1, DACH1, CCDC90B, PDK2, ABHD8, STRA6, CACFD1, H1-4, APOL2, RASAL3, NLGN4X, CELA1, SMAP2, ATP6V0A1, H4C2, FAT3, RRH, CT47A6, TRIB1, H4C15, CACTIN, GZMB, BCL9L,
KRTAP9-7, TASP1, ZC3H3, FKBP8, ATP5F1E, UCP2, B3GALT4, TGFB3, FBRSL1, MON1B, PLEKHN1, BSG, GIMAP5, H4C6, SERHL, WIPF1, CLDN24, KRTAP9-6, TAF10, KLF6, HBZ, EPHB6, ACP7, TNFRSF14, SKA2,
ZC3HAV1L, DUSP22, ATOSB, PXMP2, H3C15, PRH2, RBM10, RGS10, FHIP2A, TTC28, AFTPH, BLOC1S1, SSX8P, H4C9, UBE2E2, H2AC4, TMEM125, LPAR6, KLKB1, SNORC, PTPN23, H4C11, HOXA10, EXOSC4, TENM4,
MT-ND1, HNRNPUL1, CTHRC1, ECRG4, LRFN3, SLC52A1, AFDN, CT47A1, BTG2, HMG20B, MUC2, MIDN, H4C4, FLOT1, H1-5, CXXC4, H2AC21, METTL23, PTMA, KRTAP3-3, RIMBP3, BBS4, BLVRB, RNASEK, PSMB10,
CFAP73, IGFBP5, PELI3, GADD45G, H4C13, KRTAP9-9, SPRR2F, LZTFL1, PNPLA2, MAZ, NREP, CD300A, SLC52A2, POM121C, ARHGAP4, H3C14, ING4, NANOS1, CNIH3, RHOB, MTA2, KLF2, ANXA2R, GCC2, CALY,
ATP5MF, PACS1, OSCAR, UTF1, PAK1, SMARCB1, FOXJ3, CRYBA2, GDI1, CELF1, HES6, C1QTNF6, SIRPG, NDOR1, FCGRT, ARHGAP33, KCTD9, SLC38A7, SSX4B, PRB1, CXCR5, SIRAL2, PARD3, TBL1Y, SPSB4,
VWA1, TRAFD1, FKBP1A, CTSV, TMEM219, H2AC8, CEP162, CD300C, KRTAP9-8, ACOT1, LYNX1-SLURP2, POLR2J2, NFASC, CCDC78, ZSWIM4, NRROS, CT47A8, PPDPF, GDF11, CCDC92, TERF2IP, RFXANK, KAT6B, REPIN1, EFNB2,
ABCA7, TUBA3C, PANX1, DTX1, MT-ND4L, SCN2A, CDC25B, FGFR1, S100A9, SSX2, ARFIP2, MICU1, ADGRL3, RANBP2, SORBS3, POLR2E, NUDT1, PFKFB2, VAC14, OR2H1, FKBP1C, GIGYF1, SLC9A4, PEX11B, MX1,
CASKIN2, NOTCH3, KRTAP11-1, CCDC138, SET, FAM222B, MYO7B, SPECC1L, CLIP3, WDR24, TNFRSF1A, STOML1, SPRR2B, BLVRA, FOXI3, APBB1IP, USP43, DNAJB2, SF3A2, PPCS, CT47A12, FARP1, MBD6, MYH14, HECTD3,
NDUFA12, ALKBH4, SRBD1, RMND5B, MT-ND3, NDUFAF3, NRIP1, MARCKSL1, LIPI, NBEAL2, BRK1, UBXN1, MT-CYB, CACNA1C, SELENOH, GCHFR, AUH, DNM1, NUTM2B, FOXRED2, TUSC2, TSPAN4, SSX9P, SFTPA1, CT47A5,
SRGN, LMO1, SPEF1, IL17RA, XAB2, LBH, ROMO1, PRR12, DVL2, MAGOH, CDKL5, STK11, ATP6V1C1, STAG3, RNF222, MUC6, FAAP20, TIMM8B, PCIF1, H2AC19, NRARP, ZNF750, BCL2L11, EVL, CHD3,
MAVS, RIMBP3C, RUSF1, GSTM3, SELENOP, LRP3, PRAF2, ZNF771, EOGT, DUSP15, SPSB1, DCUN1D3, SLC38A12, NCAM1, ZSCAN2, IRF1, LMO4, DUSP8, TSPAN11, NPPC, SMIM14, VAMP5, CAMK1D, CD99, IFITM2,
SYCE2, FAHD2B, H1-0, H4C3, GIPC1, CDC42EP5, IFITM3, H1-2, GGA2, NKX2-3, SLC12A6, CREB5, PLAGL2, OGFR, NKX1-2, NGFR, OR7E24, NYX, ZNF786, H4C12, PLEKHG5, TMEM131L, RIMKLA, ZFP36L2, SSX2B,
AASS, PLXND1, ANO8, PJA1, H2AC12, IFI27, SP8, RARB, HIRIP3, LBX1, EZH1, CT47A2, BBS5, TBC1D10B, SPTAN1, MMP17, TMEM107, CT47A4, RTL6, EXOC7, TMSB10, LENG9, NNAT, FAM89B, PHF21A,
ELFN1, WDR45, PXN, MAML1, GAB2, CAPN15, MYOM2, TMEM256, GRK2, SLC17A9, SMOX, FZD2, H4C14, HYAL4, PLK2, UNKL, HDGF, SH2D2A, MGP, LZTS1, CHRNB1, UBASH3B, SSX4, RSPH9, TMEM141,
CT47A7, ZNF2, HMGA2, CLEC7A, XAF1, PRB2, CPA5, ACIN1, ARPP21, TBCD, GZMH, ANKRD9, BCDIN3D, GALNT18, IFI27L2, ADD3, MRPL2, EMILIN1, SLC35E2A, LHX3, RNF208, RAB43, GRID1, KRTAP9-2, MT-ND2,
KRTAP9-3, PARVG, CFTR, PIP5K1C, TBC1D2B, CRABP1, TFEB, APOL1, DGCR8, SPATA21, SCGB3A1, DNAJC14, TMEM151B, LCE1B, MT2A, SLC44A1, BACE1, FRMD4A, IRX4, ATP5F1EP2, KLHL24, ATP5ME, PLEKHG2, EME1, PCDHGA8,
LCE1E, B9D2, TESK1

Gene list: PMC4823830-ncomms11171-s3.xlsx-high In shRNA GATA3-GeneSymbol GATA3
Study: PMC4823830
